# PD005858

Organism: Homo sapiens
Source: Probes & Drugs

Targets (7):
- PLG (plasminogen): biochemical pActivity 5.3
- PRSS1 (serine protease 1): biochemical pActivity 5.19
- F2 (coagulation factor II, thrombin): biochemical pActivity 4.82
- F9 (coagulation factor IX): biochemical pActivity 7.0
- F10 (coagulation factor X): biochemical pActivity 5.68
- PLAU (plasminogen activator, urokinase): biochemical pActivity 6.4
- PLAT (plasminogen activator, tissue type): biochemical pActivity 6.0
